cardiac vascular smooth muscle cell development (GO:0060948)
Homo sapiens, miEAA, GO Annotations indirect mature

microRNAs (161):
hsa-miR-1-3p, hsa-miR-1-5p, hsa-miR-101-3p, hsa-miR-101-5p, hsa-miR-106a-5p, hsa-miR-106b-5p, hsa-miR-107, hsa-miR-10b-5p, hsa-miR-1252-3p, hsa-miR-125a-3p, hsa-miR-125a-5p, hsa-miR-126-3p, hsa-miR-126-5p, hsa-miR-1277-3p, hsa-miR-1277-5p, hsa-miR-129-5p, hsa-miR-1293, hsa-miR-133a-3p, hsa-miR-134-5p, hsa-miR-139-5p, hsa-miR-140-5p, hsa-miR-141-5p, hsa-miR-144-3p, hsa-miR-145-5p, hsa-miR-146a-5p,
hsa-miR-147a, hsa-miR-150-5p, hsa-miR-15a-5p, hsa-miR-15b-5p, hsa-miR-16-1-3p, hsa-miR-16-5p, hsa-miR-17-5p, hsa-miR-181a-5p, hsa-miR-185-5p, hsa-miR-186-5p, hsa-miR-195-5p, hsa-miR-199a-3p, hsa-miR-199a-5p, hsa-miR-200b-3p, hsa-miR-200c-3p, hsa-miR-203a-3p, hsa-miR-204-5p, hsa-miR-205-3p, hsa-miR-205-5p, hsa-miR-206, hsa-miR-20a-5p, hsa-miR-20b-5p, hsa-miR-21-5p, hsa-miR-211-5p, hsa-miR-23b-3p,
hsa-miR-24-3p, hsa-miR-27b-3p, hsa-miR-296-5p, hsa-miR-297, hsa-miR-299-3p, hsa-miR-29a-3p, hsa-miR-29b-3p, hsa-miR-29c-3p, hsa-miR-302d-3p, hsa-miR-30a-3p, hsa-miR-30a-5p, hsa-miR-30b-5p, hsa-miR-30c-5p, hsa-miR-30d-5p, hsa-miR-30e-5p, hsa-miR-3126-5p, hsa-miR-3163, hsa-miR-320a-3p, hsa-miR-326, hsa-miR-329-3p, hsa-miR-330-3p, hsa-miR-335-3p, hsa-miR-335-5p, hsa-miR-34a-5p, hsa-miR-34b-3p,
hsa-miR-34c-5p, hsa-miR-361-5p, hsa-miR-362-3p, hsa-miR-363-3p, hsa-miR-363-5p, hsa-miR-3646, hsa-miR-3662, hsa-miR-369-3p, hsa-miR-372-3p, hsa-miR-373-3p, hsa-miR-374a-5p, hsa-miR-374b-3p, hsa-miR-374b-5p, hsa-miR-378a-3p, hsa-miR-383-5p, hsa-miR-3924, hsa-miR-3941, hsa-miR-410-3p, hsa-miR-423-3p, hsa-miR-424-5p, hsa-miR-4263, hsa-miR-429, hsa-miR-4483, hsa-miR-4497, hsa-miR-449a,
hsa-miR-451b, hsa-miR-4524a-5p, hsa-miR-4524b-5p, hsa-miR-4719, hsa-miR-4735-5p, hsa-miR-4755-5p, hsa-miR-4789-5p, hsa-miR-4793-5p, hsa-miR-495-3p, hsa-miR-497-5p, hsa-miR-5006-3p, hsa-miR-503-5p, hsa-miR-504-5p, hsa-miR-5088-3p, hsa-miR-515-5p, hsa-miR-5193, hsa-miR-5196-3p, hsa-miR-519d-5p, hsa-miR-519e-5p, hsa-miR-520g-3p, hsa-miR-520h, hsa-miR-567, hsa-miR-568, hsa-miR-5682, hsa-miR-5688,
hsa-miR-5692a, hsa-miR-5692b, hsa-miR-5692c, hsa-miR-5694, hsa-miR-5695, hsa-miR-576-5p, hsa-miR-598-5p, hsa-miR-603, hsa-miR-623, hsa-miR-627-3p, hsa-miR-646, hsa-miR-660-3p, hsa-miR-670-5p, hsa-miR-6745, hsa-miR-6748-5p, hsa-miR-6756-5p, hsa-miR-6759-5p, hsa-miR-6761-3p, hsa-miR-6766-5p, hsa-miR-6769a-5p, hsa-miR-6769b-5p, hsa-miR-6793-5p, hsa-miR-6838-5p, hsa-miR-6870-3p, hsa-miR-6871-3p,
hsa-miR-6873-5p, hsa-miR-6875-5p, hsa-miR-7-1-3p, hsa-miR-7-2-3p, hsa-miR-718, hsa-miR-8485, hsa-miR-9-5p, hsa-miR-93-5p, hsa-miR-935, hsa-miR-942-3p, hsa-miR-95-5p
